# Generalized muscle weakness

Organism: Homo sapiens
Source: Enrichr library DisGeNET
Set type: genes associated with a disease
Resource: https://www.disgenet.org

Genes (86):
AARS2, ACAD9, ACADL, ACTA1, AIFM1, ANG, ATXN2, C9orf72, CAVIN1, CCND1, CCNF, CFAP410, CHCHD10, CHMP2B, CHRNA1, CHRND, CLCNKB, CNNM2, COA8, COL12A1, COL6A1, COL6A2, COL6A3, COLQ, DAO,
DCTN1, DNAJB6, DSE, EGF, EPHA4, ERBB4, FGF23, FIG4, FKRP, FUS, FXYD2, GJB1, GLE1, HADHA, HADHB, HNRNPA1, KCNJ1, LMOD3, MATR3, MEN1, MTM1, MYH2, MYH7, NEB, NEFH,
NEK1, OPTN, ORAI1, PFN1, PLA2G6, PLEC, POLG, POMGNT1, POMT2, PON1, PON2, PON3, PPARGC1A, PRPH, RYR1, SELENON, SLC12A1, SLC12A3, SLC25A4, SMA4, SMN1, SMN2, SOD1, SQSTM1, TAF15,
TARDBP, TBK1, TPM2, TPM3, TREM2, TTN, UBQLN2, UNC13A, VAPB, VCP, VRK1
